Organism: Homo sapiens
Source: Enrichr library lncHUB lncRNA Co-Expression
Set type: genes whose expression correlates most with the named gene across public RNA-seq samples
Resource: https://amp.pharm.mssm.edu/lnchub/

Genes (100):
ZNF548, ELANE, ZKSCAN8, ZNF107, KLHDC1, AGAP6, LRRC37B, GOLGA8T, WDPCP, NFE2, SSBP2, SYNE3, DDX17, CARF, RNF24, SENP7, MLLT10, CLEC11A, ATXN3, KRABD2, P2RY8, MED28, RAB44, PIKFYVE, ZNF382,
AGAP5, GOLGA8Q, ELF2, SLC26A8, PKD2L2, CATSPERE, ZSCAN30, AGAP9, CTSW, EPC1, KANSL1, AZU1, STAB1, OGT, ZNF594, CARD8, RCOR3, AFF2, MACROH2A1, CTSG, HNRNPH1, GOLGA8R, SLC22A16, NCBP3, HGF,
ACCS, MS4A3, EPX, TEX52, TSPOAP1, ZNF512, CD96, SUGP2, ZNF660, MPO, POLI, ZNF445, NTNG2, PNISR, USP34, PRRT4, GOLGA8H, CYTL1, RFX8, NME8, GOLGA8K, NKTR, ZNF70, ZNF333, PLPPR3,
LGALS12, MGA, ZKSCAN7, GOLGA8N, NDST2, SEC31B, GOLGA8O, CST7, ARMH1, ZFP14, RBM5, GFI1, PRSS57, ZNF141, ZNF439, HRH4, TAS2R10, LYST, ZNF221, CENPC, AGAP4, VSTM1, CPA3, ANKRD28, CSF3R

Set: FRG1-DT
